# BL4677 (DBF4)

Organism: Homo sapiens
Source: Harmonizome dataset NURSA Protein Complexes
Set type: protein complex
Association: protein-protein complex associations by identification of protein in complex recovered using IP-MS
Measurement: protein complex by immuno-precipitation followed by mass spectrometry

Genes (69):
AKAP9, ANKRD17, ASAP2, B3GLCT, C2CD2L, C4B, CUL9, DCD, DDX17, DDX39A, DDX5, DMD, DSG1, DSP, DTWD2, EEF1A1, EEF1A2, ESYT1, FBH1, FLNA, GTF2I, HNRNPU, HSPA1B, HSPA2, HSPA5,
HSPA6, HSPA8, HUWE1, JUP, KIF4A, KIF4B, LARS1, LHX6, LMNA, LRRTM2, NOP2, NPM1, NUCLEOLIN, PBRM1, PCMT1, PHC3, PPP2CB, PRKAR2A, PRKAR2B, RBM28, SART3, SF3B1, SLIRP, TACC2, TBC1D10C,
TBR1, TOP2A, TPM2, TPM3, TRIM17, TSR3, TUBA1C, TUBA3E, TUBB, TUBB2A, TUBB4B, TUBB6, UBC, UBQLN1, UNC45A, USH1G, VIM, WNK4, ZFYVE19
